# BL1999 (DDB1)

Organism: Homo sapiens
Source: Harmonizome dataset NURSA Protein Complexes
Set type: protein complex
Association: protein-protein complex associations by identification of protein in complex recovered using IP-MS
Measurement: protein complex by immuno-precipitation followed by mass spectrometry

Genes (211):
ACTB, ACTC1, ACTG1, ACTL6A, AHNAK, ANLN, ANXA1, ANXA2, ARF4, ARHGEF2, ARMC8, C4B, CAND1, CANX, CFL1, CLASP1, CLASP2, CLTC, CNOT1, COPA, COPB1, COPZ1, CUL4A, DARS1, DCD,
DDB1, DDX17, DDX39A, DDX5, DDX52, DHX15, DHX9, DIDO1, DNM2, DSG1, DSP, DYNC1H1, EEA1, EEF1A1, EEF1A2, EEF1D, EEF1G, EEF2, EIF2S1, EIF4A3, EIF4G1, ELAVL1, ENO1, ENO3, EP400,
EPRS1, ERP29, FASN, FUBP1, GAPDH, GATAD2A, GCN1, GID8, GPI, GTF2I, GTF3C5, HCFC1, HLTF, HNRNPA1, HNRNPC, HNRNPK, HNRNPM, HNRNPR, HNRNPU, HS3ST5, HSP90AA1, HSP90AB1, HSP90B1, HSPA1B, HSPA1L,
HSPA2, HSPA5, HSPA6, HSPA8, HSPA9, HSPB1, HSPD1, IARS1, IL22, INTS4, IQGAP1, KHDRBS1, KIF22, KIF23, KIF2C, KIF5C, KPNB1, LCN1, LDHA, LDHB, LMNA, LOXHD1, MAEA, MAGED2, MAP4K4,
MATR3, MAU2, MDC1, MKI67, MRE11, MSH2, MSH6, MTA2, MYH4, NDRG1, NIPBL, NOLC1, NPM1, NUCLEOLIN, NUMA1, NUP160, PARP1, PBRM1, PCBP1, PCBP2, PDCD10, PDCD11, PDCD6, PFKP, PGK1,
PLOD1, PNO1, PPIA, PRDX1, PRDX2, PRDX4, PRDX6, PRKDC, PRPF8, PTBP1, PUF60, RAB11A, RAB5C, RACGAP1, RAD50, RAN, RANBP10, RANBP2, RANBP9, RBBP4, RBM15, RBM25, RBM39, RENBP, RFC1,
RFC4, RFC5, RIF1, RPL19, RPL7, RPLP0, RPRD2, RPS13, RPS16, RPS18, RPS25, RPS27A, RPS3, RPS6, RPS8, RUVBL1, RUVBL2, S100A9, SEPTIN2, SEPTIN7, SEPTIN9, SET, SF3B1, SF3B3, SFPQ,
SMARCA4, SMC1A, SMC3, SNRNP200, SOD1, SPAG17, SPTAN1, SPTBN1, TAGLN3, TARDBP, TKT, TOP2A, TOP2B, TPI1, TPR, TRIM28, TRIP13, TUBA1B, TUBA1C, TUBA3E, TUBA4A, TUBB, TUBB2A, TUBB4B, TUBB6,
U2AF1, U2AF2, UBA1, UBA52, VIM, WDR26, XPO1, XRCC6, YWHAB, YWHAE, YWHAG
